Organism: Homo sapiens
Source: Harmonizome dataset HMDB Metabolites of Enzymes
Set type: metabolite
Association: protein-metabolite associations by manual literature curation
Measurement: association by literature curation

Genes (34):
- PNPLA4 (patatin like domain 4, phospholipase and triacylglycerol lipase)
- CES1 (carboxylesterase 1)
- APOB (apolipoprotein B)
- LIPE (lipase E, hormone sensitive type)
- LIPG (lipase G, endothelial type)
- MTTP (microsomal triglyceride transfer protein)
- MOGAT3 (monoacylglycerol O-acyltransferase 3)
- PLB1 (phospholipase B1)
- LIPC (lipase C, hepatic type)
- PNLIPRP2 (pancreatic lipase related protein 2 (gene/pseudogene))
- MOGAT1 (monoacylglycerol O-acyltransferase 1)
- SLC27A1 (solute carrier family 27 member 1)
- CPT1B (carnitine palmitoyltransferase 1B)
- DGAT2 (diacylglycerol O-acyltransferase 2)
- CEL (carboxyl ester lipase)
- APOA4 (apolipoprotein A4)
- LPL (lipoprotein lipase)
- P4HB (prolyl 4-hydroxylase subunit beta)
- APOA1 (apolipoprotein A1)
- CETP (cholesteryl ester transfer protein)
- APOE (apolipoprotein E)
- PNLIP (pancreatic lipase)
- PNPLA3 (patatin like domain 3, 1-acylglycerol-3-phosphate O-acyltransferase)
- LIPF (lipase F, gastric type)
- CPT2 (carnitine palmitoyltransferase 2)
- MOGAT2 (monoacylglycerol O-acyltransferase 2)
- APOA5 (apolipoprotein A5)
- PNLIPRP1 (pancreatic lipase related protein 1)
- LIPA (lipase A, lysosomal acid type)
- DGAT1 (diacylglycerol O-acyltransferase 1)
- APOC3 (apolipoprotein C3)
- CPT1A (carnitine palmitoyltransferase 1A)
- MGLL (monoglyceride lipase)
- CD36 (CD36 molecule (CD36 blood group))

Gene set: TG(22:1(13Z)/22:0/18:3(9Z,12Z,15Z))
Link: http://www.hmdb.ca/metabolites/HMDB51503
